Organism: Homo sapiens
Source: Harmonizome
Curated annotations of genes with synaptic processes and components

presynapse to nucleus signaling pathway: CTBP1
integral component of presynaptic ER membrane: ITPR3
postsynaptic endocytosis: DNM2
dendritic transport: KIF2A, RABGEF1
calcium-dependent activation of synaptic vesicle fusion: DOC2A, DOC2B, SYT1, SYT2, SYT7, SYT9
axonal transport: ATG16L1, ATG5, TMEM230
synaptic vesicle cycle: ATG7, NSF, STXBP5, SYN1, SYN2, SYN3
extrinsic component of postsynaptic endosome membrane: SNX1
postsynaptic ER: CALR, EIF2B2, VAPB
structural constituent of presynapse: MAP1A, PPFIA2
regulation of proton loading: DMXL2, SLC9A6
synaptic vesicle recycling via endosome: MYO5B, RAB7A
synaptic target recognition: PLXND1, SEMA3A, YWHAZ
  The process in which a neuronal cell in a multicellular organism interprets signals produced by potential target cells, with which it may form synapses. (Gene Ontology, GO_0008039)
integral component of postsynaptic SER membrane: ITPR1
anterograde synaptic vesicle transport: ETFA, KIF1A
  The directed movement of substances in synaptic membrane-bounded vesicles within the neuron, along the cytoskeleton, away from the neuronal cell body. (Gene Ontology, GO_0048490)
presynaptic endocytosis: AAK1, ARFGAP3, CALM1, CALM2, CALM3, NECAP1
integral component of presynaptic SER membrane: ITPR1
integral component of postsynaptic ER membrane: CPT1C, FRRS1L
postsynaptic early endosome: EEA1, SNX27, SNX6, VPS26B
perisynaptic extracellular matrix: ACAN, BCAN, NCAN, SLIT2, TNC, TNR
synaptic membrane: ANXA1, CDH8, NPTN, RALA, RAP2A
  A specialized area of membrane on either the presynaptic or the postsynaptic side of a synapse, the junction between a nerve fiber of one neuron and another neuron or muscle fiber or glial cell. (Gene Ontology, GO_0097060)
extrinsic component of postsynaptic specialization membrane: CYTH2, NPTX2
presynaptic endocytic zone: AMPH, ITSN1, MYO6, PACSIN1, VPS35
regulation of postsynaptic cytosolic calcium levels: FZD9, GRID2IP, MYO5A, SYNPO, WNT5A
anchored component of postsynaptic membrane: CACNA2D1, CNTN1, CNTN2, LSAMP, MARCKS, RAC1
trans-synaptic signaling: FGF22, IGSF11, NRXN3, PTPRD, PTPRS, WLS
presynaptic endocytic zone membrane: CLTA, CLTB, CLTC, DNM1, DNM1L, PIP5K1C
dendritic transport of messenger ribonucleoprotein complex: HNRNPU, PURA, SFPQ, STAU1
postsynaptic process involved in chemical synaptic transmission: ANKS1B, EEA1, INSYN1, INSYN2A, KCNK2, NOTCH1
maintenance of postsynaptic density structure: ARF6, CSMD2, DGKZ, PRICKLE1, PRICKLE2, PSD

Collection: SynGO Synaptic Gene Annotations
